Pathway: IFN-gamma pathway
Species: Rattus norvegicus
Database: NCI-Nature Pathway Interaction Database, Enrichment Map gene sets
Note: members projected from human orthologs

Genes (37):
- Akt1 (AKT serine/threonine kinase 1)
- Camk2a (calcium/calmodulin-dependent protein kinase II alpha)
- Camk2b (calcium/calmodulin-dependent protein kinase II beta)
- Camk2d (calcium/calmodulin-dependent protein kinase II delta)
- Camk2g (calcium/calmodulin-dependent protein kinase II gamma)
- Casp1 (caspase 1)
- Cbl (Cbl proto-oncogene)
- Cebpb (CCAAT/enhancer binding protein beta)
- Crebbp (CREB binding lysine acetyltransferase)
- Crkl (CRK like proto-oncogene, adaptor protein)
- Dapk1 (death associated protein kinase 1)
- Ifng (interferon gamma)
- Ifngr1 (interferon gamma receptor 1)
- Il1b (interleukin 1 beta)
- Irf1 (interferon regulatory factor 1)
- Irf9 (interferon regulatory factor 9)
- Jak1 (Janus kinase 1)
- Jak2 (Janus kinase 2)
- Map2k1 (mitogen activated protein kinase kinase 1)
- Map3k1 (mitogen-activated protein kinase kinase kinase 1)
- Map3k11 (mitogen-activated protein kinase kinase kinase 11)
- Mapk1 (mitogen activated protein kinase 1)
- Mapk3 (mitogen activated protein kinase 3)
- Mtor (mechanistic target of rapamycin kinase)
- Pias1 (protein inhibitor of activated STAT, 1)
- Pias4 (protein inhibitor of activated STAT, 4)
- Pik3r1 (phosphoinositide-3-kinase regulatory subunit 1)
- Prkcd (protein kinase C, delta)
- Ptges2 (prostaglandin E synthase 2)
- Ptpn11 (protein tyrosine phosphatase, non-receptor type 11)
- Ptpn2 (protein tyrosine phosphatase, non-receptor type 2)
- Rap1a (RAP1A, member of RAS oncogene family)
- Rap1b (RAP1B, member of RAS oncogene family)
- Smad7 (SMAD family member 7)
- Socs1 (suppressor of cytokine signaling 1)
- Stat1 (signal transducer and activator of transcription 1)
- Stat3 (signal transducer and activator of transcription 3)
